glycine import into mitochondrion
Gallus gallus, Gene Ontology annotations

The process in which glycine is transported from the cytosol into the mitochondrial matrix.

Identifier: GO:1904983
Synonyms: transmembrane glycine transport from cytosol to mitochondrion
Parent terms: is a amino acid transmembrane transport; is a glycine transport; is a import into the mitochondrion; is a carboxylic acid transmembrane transport
Aspect: biological process
Evidence codes: IBA biological aspect of ancestor; IEA electronic annotation

Genes annotated directly (1):
- SLC25A38 (solute carrier family 25 member 38): involved in, IEA; IBA
